Organism: Bos taurus
Source: Gene Ontology annotations
Aspect: molecular function
Evidence codes: IBA biological aspect of ancestor; IDA direct assay; IEA electronic annotation; ISS sequence or structural similarity

Genes annotated directly (1):
- ALDH6A1 (aldehyde dehydrogenase 6 family member A1): enables, IDA PMID:8514806; IEA; ISS; IBA

GO term: methylmalonate-semialdehyde dehydrogenase (acylating, NAD+) activity
Catalysis of the reaction: 2-methyl-3-oxopropanoate + CoA + NAD+ = propanoyl-CoA + hydrogencarbonate + NADH + H+. Can also use malonate (3-oxopropanoate) as a substrate. The reaction occurs in two steps with the decarboxylation process preceding CoA-binding. Bicarbonate rather than CO2 is released as a final product.
Identifier: GO:0004491
Parent terms: is a oxidoreductase activity, acting on the aldehyde or oxo group of donors, NAD or NADP as acceptor
